Organism: Homo sapiens
Source: Alliance of Genome Resources disease annotations
Evidence codes: IAGP association of genotype and phenotype; IEA electronic annotation

Associated genes (1):
- ALMS1 (ALMS1 centrosome and basal body associated protein): implicated, IAGP PMID:22876109; IAGP PMID:16720663; IAGP; 1 more | implicated via orthology, IEA based on Alms1 (Mmu), alms1 (Dre)

Disease: Alstrom syndrome
A syndrome that is characterized by multiorgan dysfunction. The key features are childhood obesity, blindness due to congenital retinal dystrophy, and sensorineural hearing loss with autosomal recessive inheritance and has material basis in mutations in the ALMS1 gene.
Identifier: DOID:0050473
Synonyms: ALMS; ALSS; Alstrom's syndrome; Alstrom Hallgren syndrome; Alstroms syndrome
Parent terms: is a autosomal recessive disease; is a ciliopathy; is a retinitis pigmentosa; is a syndrome; is a motor peripheral neuropathy
